Organism: Homo sapiens
Source: Human Protein Atlas

Genes (197):
MYO9B, TBC1D20, ARHGDIB, PLEKHG6, ARHGEF12, TBC1D9, RIN1, ARHGEF15, TBC1D5, ARHGAP29, ADAP1, TBC1D1, ARHGAP4, ARFGAP1, RASA4B, RP2, FAM13B, ARHGAP17, GAPVD1, ARHGAP20, PIK3R1, SYNGAP1, ARAP3, TBCD, GDI1,
FAM13A, ARHGAP5, TBC1D24, RALBP1, ELMOD1, ALS2CL, RGS12, TBC1D22B, ARHGAP12, RIN2, AGAP1, RABGAP1L, ARHGEF19, GARNL3, GIT2, RAPGEF2, RAP1GAP, TBC1D25, TBC1D21, RALGAPA2, ARHGEF1, RALGAPB, AGAP4, TBC1D8B, ARHGAP11B,
RGS16, AGAP5, VPS9D1, TBC1D3H, MYO9A, TBC1D22A, DEPDC1, ARHGAP10, NPRL2, SIPA1L2, RACGAP1, TBC1D3L, ARHGEF11, RABGAP1, TBC1D3G, GMIP, GDI2, TBC1D3B, ELMOD3, TBC1D10B, CHN2, SIPA1L1, TBC1D19, ACAP2, RANGAP1,
ARHGAP32, CHML, ARHGAP31, SRGAP1, RGS8, ARHGAP25, SH3BP1, ARHGAP22, ARHGAP23, SIPA1, ARHGAP19, ARHGAP26, RINL, ARHGAP33, ARHGDIG, ARFGAP3, DAB2IP, SRGAP2, STARD13, SRGAP3, RANBP1, ARAP1, ARHGAP44, STARD8, RGS6,
TBC1D3D, TBC1D17, ARHGAP24, RALGAPA1, ARHGAP35, LRRK2, TBC1D3I, SGSM2, DLC1, SYDE2, FLCN, ARHGAP11A, TBC1D16, ARHGAP6, RASA1, ARHGAP30, RGS7, ARHGAP9, AGAP2, SMAP2, TBC1D2, RASA3, TBC1D15, TBC1D7, TBC1D3,
ARHGAP42, ADAP2, TBC1D3C, ARHGAP1, ASAP1, RGS14, AGAP9, AGAP6, TBC1D10C, ARHGAP36, EIF5, RGS17, ARHGAP15, TBC1D3K, NF1, ACAP1, RASAL1, SIPA1L3, TBC1D14, OPHN1, ANKRD27, EVI5L, ARHGAP27, TBC1D3E, USP6NL,
ARHGAP8, CHM, ARHGAP39, SMAP1, RASA4, ARHGAP18, CHN1, GIT1, DEPDC1B, AGAP3, ARHGAP28, TBC1D2B, ABR, ARFGAP2, RAB3GAP2, ARAP2, ARHGDIA, PIK3R2, RASAL2, ARHGAP21, TSC2, TBC1D12, TBC1D10A, TBC1D13, DEPDC5,
TBC1D9B, RASA2, SYDE1, TAGAP, ELMOD2, RIN3, RGS1, ACAP3, TBC1D8, ARHGAP40, RASAL3, RGS10, NPRL3, ASAP2, RAB3GAP1, TBC1D4, RAP1GAP2, SGSM1, BCR, ARHGAP45, GRTP1, RGS2

Gene class: GTPase activation
